developmental and epileptic encephalopathy 21
Xenopus tropicalis, Alliance of Genome Resources disease annotations

A developmental and epileptic encephalopathy characterized by onset in the first months of life by intractable seizures and severely impaired psychomotor development that has material basis in homozygous or compound heterozygous mutation in the NECAP1 gene on chromosome 12p13.

Identifier: DOID:0080443
Synonyms: DEE21; early infantile epileptic encephalopathy 21; EIEE21; NECAP1-RELATED DISORDER
Parent terms: is a early infantile epileptic encephalopathy; is a autosomal recessive disease; is a developmental and epileptic encephalopathy
Evidence codes: IEA electronic annotation

Associated genes (1):
- necap1 (NECAP endocytosis associated 1): implicated via orthology, IEA based on NECAP1 (Hsa)
